Organism: Mus musculus
Source: Alliance of Genome Resources disease annotations
Evidence codes: IEA electronic annotation

Associated genes (1):
- Cd96 (CD96 antigen): implicated via orthology, IEA based on CD96 (Hsa)

Disease: C syndrome
A syndrome characterized by trigonocephaly, psychomotor retardation, hypotonia, variable cardiac defects, redundant skin, and dysmorphic facial features that has material basis in heterozygous mutation in the CD96 gene on chromosome 3q13.1-q13.2.
Identifier: DOID:0111581
Synonyms: Opitz C trigonocephaly; Opitz trigonocephaly C syndrome; Opitz trigonocephaly syndrome; OTCS; trigonocephaly C syndrome; trigonocephaly syndrome
Parent terms: is a autosomal dominant disease; is a intellectual disability; is a syndrome; is a craniosynostosis; is a skin disease; is a Facies; is a Psychomotor Disorders
